Organism: Homo sapiens
Source: Probes & Drugs

Targets (8):
- GRIN1 (glutamate ionotropic receptor NMDA type subunit 1): cellular pActivity 5.1
- GRIN2D (glutamate ionotropic receptor NMDA type subunit 2D): cellular pActivity 4.9
- OPRD1 (opioid receptor delta 1): agonist; biochemical pActivity 6.9
- OPRK1 (opioid receptor kappa 1): partial agonist; biochemical pActivity 6.5
- GRIN2A (glutamate ionotropic receptor NMDA type subunit 2A): cellular pActivity 4.7
- GRIN2B (glutamate ionotropic receptor NMDA type subunit 2B): cellular pActivity 5.0
- GRIN2C (glutamate ionotropic receptor NMDA type subunit 2C): cellular pActivity 5.1
- OPRM1 (opioid receptor mu 1): agonist; biochemical pActivity 9.2

Compound: LEVOMETHADONE
